GO term: nuclear pore central transport channel
Species: Candida albicans SC5314
Database: Gene Ontology annotations
Description: The central substructure of the nuclear pore complex (NPC), through which nucleocytoplasmic transport of RNAs, proteins and small molecules occurs. The central transport channel is filled with FG-nucleoporins, which form a selective barrier and provide a series of binding sites for transporter proteins. Characterized S. cerevisiae FG-nucleoporins include Nup159p, Nup145Np, Nup116p, Nup100p, Nsp1p, Nup57p, Nup49p, Nup42p, Nup53p, Nup59p/Asm4p, Nup60p and Nup1. Characterized vertebrate FG-nucleoporins include Nup214, Nup98, Nup62, Nup54, Nup58/45, NLP1, and Nup153.
Identifier: GO:0044613
Synonyms: nuclear pore central channel; nuclear pore central plug; nuclear pore transport channel
Parent terms: is a nuclear protein-containing complex; part of nuclear pore
Aspect: cellular component
Evidence codes: IBA biological aspect of ancestor

Genes annotated directly: part of, IBA (4):
- NTF2 (Ran GTPase-binding protein)
- CAALFM_C403850WA (FG-nucleoporin)
- NSP1 (FG-nucleoporin)
- CAALFM_CR02610CA (FG-nucleoporin)
